# positive regulation of T cell cytokine production (GO:0002726)

Organism: Rattus norvegicus
Source: miEAA, GO Annotations indirect mature

microRNAs (2):
- rno-miR-351-3p
- rno-miR-146a-5p
